Organism: Drosophila melanogaster
Source: FlyBase phenotype annotations (phenotypic class, or the anatomical structure affected)

Genes whose perturbation gives this phenotype (1):
- Dr (Drop): Dr<Δ68> PMID:9486795

Phenotype: muscle cell of mesothoracic lateral transverse muscle 4
Any muscle cell (FBbt:00005074) that is part of some mesothoracic lateral transverse muscle 4 (FBbt:00058375).
Identifier: FBbt:00000544
Synonyms: muscle cell of mesothoracic pleural external transverse muscle 4; T2 LT4 cell; T2 pet4 cell
Parent terms: is a mesothoracic lateral transverse muscle cell; is a muscle cell of lateral transverse muscle 4; part of mesothoracic lateral transverse muscle 4
